quid
Homo sapiens, Harmonizome dataset GeneRIF Biological Term Annotations

Set type: biological term
Association: gene-biological term associations from literature-supported statements describing functions of genes
Measurement: association by literature curation

Genes (10):
RECK, MGMT, OGG1, SULT1A1, ZNF639, ACE, CYP2A6, PCNA, MAOA, TP53
